Gene set: HS616T
Species: Homo sapiens
Database: Harmonizome dataset CCLE Cell Line Gene Expression Profiles
Description: disease: lymphoma; Hodgkins disease (Cell Line Ontology, CLO_0004027)
Set type: cell line
Association: gene-cell line associations by differential expression of gene across cell lines
Measurement: gene expression by microarray

High expression (275):
RGS7BP, PGBD3, LIMS2, FBLN2, ADH1B, CDH11, NGF, EMCN, ADGRD1, HHIP, ENG, LRRC32, ABCA9, CRHBP, STX12, MGARP, PRRT1, PTGIS, CACNB4, BST1, ROR1, SGCG, KCTD20, PHACTR2, WNT2,
HECW2, CCDC80, NUMBL, ERCC6, LRRC2, MYOZ2, IRAG1, CALHM5, NKAPL, MYH10, FZD4, SBSPON, PI16, BMP1, HEG1, GALNT1, CD248, CYB5R3, CDH13, MEDAG, PKD2, ADGRF5, OSR1, PEAR1, CMKLR2,
GRK5, PLAC9, ATP10D, ANKRD37, TIMP1, DCN, ANGPTL1, CALHM2, LOC728392, GSC, CLEC3B, BMPR2, FAM43A, ISLR, SLIT3, TEK, SYNC, TP53I11, KRTAP2-2, FIG4, LUZP2, SCUBE3, SYT15, MYCT1, LOX,
MEGF6, NID2, SORBS3, PHETA2, ITGBL1, EVI5, RPTN, PLXND1, RHBDF1, ZFPM2, MXRA8, SFRP4, COX7A1, KCTD16, CEMIP, TBX18, FOXS1, MFGE8, EFEMP2, LOC100506929, ZBTB47, ANK3, MFAP5, NAV1, FBLIM1,
INMT, CTIF, KRTAP1-5, SLC12A4, HSPB2, BGN, COL6A1, PDLIM5, KCTD12, PDLIM3, NTN4, CDC42EP2, PODN, COL5A1, MMP19, SYNPO2L, FAP, NLGN4Y, MARVELD1, SHISA4, SH3D19, AZGP1P1, SEC24D, RNF180, FOXE1,
ANKRD1, RGS4, CERCAM, NEK7, SNX33, ADAM12, LMOD1, SEC31A, TMEM200A, EPHA5, SEL1L2, TARS3, SH3PXD2A, LACC1, FHL1, SERPINB2, PPP1R14A, HRH1, KRT9, EBF2, PACS1, AQP1, COL1A2, HSPB6, MYL9,
LTBP2, C1orf198, RHOJ, ARSK, LOC100506725, LRP1, TLR4, FGD4, PEAK1, MYH2, POSTN, CCDC81, MXD4, ATP13A3, MN1, NDEL1, CCDC190, LUM, DEPTOR, SPOCK1, MICAL2, ADAMTS12, ASPN, FERMT2, SERPING1,
TBCK, PRG4, INKA2, WBP1L, TBC1D8B, SLC12A8, FHIP2A, H4C7, HSPB7, RECK, F10, BBS9, ABCA6, MRGPRF, PTGDR, NEXN, METTL22, FBXL5, ACYP2, ZBTB4, FHL2, CNN1, CTF1, COL1A1, HAS1,
POTEKP, ARSB, CCDC92, CHSY3, VASN, IL1R1, ACTA2, THBS2, KCTD10, SOD3, TNFSF4, LDB2, STC2, KCND2, CALD1, SH3BGRL3, C1orf54, SLC1A1, IFNA16, CARMN, PTX3, GREM1, TNS1, FBN1, PARVA,
AFAP1, HSPG2, PGRMC2, ABI3BP, KCTD21, SULF1, TAF13, SYNPO2, ITGB5, KRT34, SH3RF1, TRPC4, FOXC2, LOC100507054, EHD2, ZNF175, NTM, ADAMTS1, NAALADL1, STAT1, KDELR3, COL3A1, FN1, LRP10, IFFO1,
SHC3, LARP6, GLIS2, PAPPA, PXDC1, ENDOD1, PRKG1, FAM114A1, ABCA8, RPS27L, PGM3, SLC39A13, GLI2, ELN, HTR2A, MEX3B, ARHGAP24, ADH5, PAPPA2, GGT5, TMEM115, SASH1, SH3GLB1, TNFAIP1, COPZ2

Low expression (384):
SSTR4, STX19, PCSK2, ALG10, BANF2, LRRN1, TAF4, HNRNPA3P1, KIF5A, FLVCR1, HMGB3P1, TAF8, RAD9A, NLRP11, OR10C1, PRR32, CD83, TBX10, SHISA7, ATL2, BICDL2, TCOF1, GRB7, MAK, HIRIP3,
RAB3C, CTC1, CHTF18, KAAG1, ALLC, TUSC7, SFMBT1, DUSP9, IL23A, LOC440117, ARHGEF16, PARD6B, TGM4, WNT10B, HMGB3, ZNF385C, F13B, CD163, TDRD6, OR7A17, COL19A1, NEMP1, LINC00477, SLC6A12, CPSF6,
ABHD3, LIN9, LDB3, FANCA, CA8, RPS6KA1, PRPH, ATAD5, ANKUB1, RBM38, ARL6IP6, TAF1A, TTC28-AS1, PASK, EZH2, ANO2, AARS2, HRC, CHRNE, DDX11, LBR, PLEKHH1, CD1B, CDCA4, RBM14,
RFC5, TCTN2, BCO2, FUT2, CHAF1A, SLC10A1, C19orf48P, INCENP, RTN4RL2, SLC18A2, HBQ1, BTNL2, TMPO, CLYBL, FANCL, RNPS1, CHRNA3, GPRC5D, SAFB, CST9, FPR2, ZNF107, CDT1, RFC2, PTGES3,
BHMT, USP37, LOC728175, POLA1, CDC25A, CCL16, PDILT, SH2B2, HSPB9, CPN2, HMGB2, KRTDAP, SNHG20, NUP85, POLD3, STRBP, PARP1, TMEM38B, PEX5L, HES7, SPANXA2-OT1, USP31, NIPAL4, DSN1, DKFZP434A062,
C9orf57, TARDBP, CHRNA5, NEUROG1, LYPD4, RPL11, GKAP1, PAQR4, LIG1, TIMELESS, KRT19P2, RPS16, ZNF710, KNTC1, SHMT1, CCDC14, RMI1, GTPBP10, NRL, ORC1, MCM7, WDR5, PKMYT1, PDE7A, NANOS2,
ENO1-AS1, NUP205, DAPK2, CWF19L1, SLC30A8, FLJ38379, CDK5R2, GRM5, SLC7A10, DCLRE1A, TEDC1, DEPDC1B, LAMB2P1, RMI2, PRIM1, GRAP2, SELENOI, ERI2, CHAF1B, TBC1D31, LCN10, TICRR, QTRT2, TAAR1, KIF22,
LIME1, BRICD5, SIRPB1, SPATA6L, PRR30, TFAM, RPRD1B, EPX, FAU, MANEAL, HSPA6, EWSR1, IFNA5, BRCA1, LAIR1, KRT6B, GINS1, TEDC2, PHF8, MND1, ACRV1, DNA2, CHD7, FBXO45, TONSL,
BCL2L10, DCAF12L1, CCDC138, EPCIP, E2F1, MS4A2, ARHGAP45, SRSF1, DDX55, PILRB, MAMDC4, CDKAL1, G6PC2, MYO3A, FLVCR1-DT, FCER1A, MCM3, GUSBP1, ZNRF2, KRTAP4-6, KLK1, ITSN2, ZCCHC12, MDC1, TMEM86B,
SNHG10, LOC100506827, TRDV3, CDCA5, MAGEB2, U2SURP, RSKR, C6orf52, DBF4B, RECQL4, AQP4, HASPIN, CDCA7, OARD1, UBE2I, RFWD3, SAAL1, LINC01551, RPS20, XRCC3, ILF3, FANCC, SNHG1, TXLNG, SFXN4,
ZNF519, NRF1, DACH1, MCM10, POLE, DAOA-AS1, HLA-DQA1, FIRRM, MED30, LMTK2, POU2AF1, PPM1G, ARHGEF39, NCAPH, ECRG4, SP7, MCM4, E2F2, DKFZP586I1420, H1-4, ASF1B, BMP3, CABS1, ELOA2, CDH24,
MSH2, NSUN6, WDHD1, CYP2C18, GZMH, RFC4, RPS21, CA5B, CRP, FAM186A, MGC27382, MGC2889, MRPS5, TSEN54, LMNB1, NR2C2AP, MIS18A, SASS6, ADORA2A-AS1, RPL38, MSI2, EED, CRYBB3, ABCG1, GPR18,
ATAD2, MRTFB, E2F8, HROB, ESPL1, GNRH2, NUP50, AFG3L1P, CD177, CD28, CCR1, DGCR5, MAS1L, THPO, MCM2, ABCA13, LRRC18, RNASEH2A, RNF138, PDCD2L, KRT36, FEN1, ITGB6, LRIG2, MORC1,
RBM15, C6orf15, UBE2T, RFC3, UNG, CREBZF, CYP4B1, HAUS5, DPYSL5, DBF4, LSM2, COA6, KCNJ13, MTMR4, CHKA, FBL, TTI1, PABIR2, BLM, RAD54L, RBM39, SULT2B1, GPIHBP1, LINC00173, CEP72,
TLR8-AS1, KRT75, RPA3, PTBP1, DNAH7, LOC100505711, FEV, CDC45, DTL, PTTG2, PPTC7, BORA, SNRNP200, TMEM161B, CRISP2, HUS1B, FAM186B, PPAT, TMEM225, HES6, LIPF, NFKBIB, CDC6, KRTCAP3, ARHGAP19,
AKAP1, GREP1, IGF2-AS, TCERG1, FLJ32790, AURKA, TSN, NEK2, CEP152
